LAPTM4A
Homo sapiens, miEAA, NPInter mature

microRNAs (182):
hsa-miR-1915-3p, hsa-miR-302c-3p, hsa-miR-15b-3p, hsa-miR-1284, hsa-miR-578, hsa-miR-520h, hsa-miR-136-3p, hsa-miR-1225-3p, hsa-miR-148b-3p, hsa-miR-183-3p, hsa-miR-30c-1-3p, hsa-miR-548p, hsa-miR-302e, hsa-miR-431-3p, hsa-miR-548u, hsa-miR-373-3p, hsa-miR-411-3p, hsa-miR-340-3p, hsa-miR-302a-3p, hsa-miR-548o-3p, hsa-miR-338-3p, hsa-miR-520b-3p, hsa-miR-520e-3p, hsa-miR-379-3p, hsa-miR-520c-3p,
hsa-miR-488-3p, hsa-miR-874-3p, hsa-miR-520f-3p, hsa-miR-125a-3p, hsa-miR-155-3p, hsa-miR-320a-3p, hsa-miR-99a-3p, hsa-miR-105-3p, hsa-miR-320b, hsa-miR-152-3p, hsa-miR-302d-3p, hsa-miR-16-1-3p, hsa-miR-935, hsa-miR-606, hsa-miR-519b-3p, hsa-miR-219a-1-3p, hsa-miR-4268, hsa-miR-30a-3p, hsa-miR-196a-3p, hsa-miR-670-3p, hsa-miR-4295, hsa-miR-20a-3p, hsa-miR-320c, hsa-miR-380-3p, hsa-miR-302b-3p,
hsa-miR-372-3p, hsa-miR-1266-5p, hsa-miR-17-3p, hsa-miR-320d, hsa-miR-320e, hsa-miR-182-3p, hsa-miR-520g-3p, hsa-miR-802, hsa-miR-148a-3p, hsa-miR-4261, hsa-miR-3144-3p, hsa-miR-130a-3p, hsa-miR-143-3p, hsa-miR-513b-5p, hsa-miR-371a-3p, hsa-miR-495-3p, hsa-miR-4255, hsa-miR-4782-3p, hsa-miR-142-3p, hsa-miR-3145-3p, hsa-miR-548d-3p, hsa-miR-3143, hsa-miR-130b-3p, hsa-miR-551b-3p, hsa-miR-298,
hsa-miR-301b-3p, hsa-miR-708-3p, hsa-miR-1276, hsa-miR-433-3p, hsa-miR-889-3p, hsa-miR-129-1-3p, hsa-miR-519a-3p, hsa-miR-381-3p, hsa-miR-129-2-3p, hsa-miR-186-3p, hsa-miR-1283, hsa-miR-3159, hsa-miR-497-3p, hsa-miR-548t-5p, hsa-miR-519c-3p, hsa-miR-548a-3p, hsa-miR-1205, hsa-miR-527, hsa-miR-499a-3p, hsa-miR-3065-3p, hsa-miR-93-3p, hsa-miR-524-3p, hsa-miR-3174, hsa-miR-548e-3p, hsa-miR-548k,
hsa-miR-106a-3p, hsa-miR-106b-3p, hsa-miR-520a-3p, hsa-miR-144-3p, hsa-miR-335-3p, hsa-miR-128-3p, hsa-miR-103a-2-5p, hsa-miR-1290, hsa-miR-154-3p, hsa-miR-2113, hsa-miR-140-3p, hsa-miR-141-3p, hsa-miR-1207-3p, hsa-miR-146b-3p, hsa-miR-30d-3p, hsa-miR-494-3p, hsa-miR-3074-3p, hsa-miR-570-3p, hsa-miR-513a-3p, hsa-miR-526b-3p, hsa-miR-510-5p, hsa-miR-519d-3p, hsa-miR-1260b, hsa-miR-224-3p, hsa-miR-876-3p,
hsa-miR-125b-1-3p, hsa-miR-125b-2-3p, hsa-miR-511-5p, hsa-miR-300, hsa-miR-4319, hsa-miR-548m, hsa-miR-1260a, hsa-miR-651-5p, hsa-miR-424-3p, hsa-miR-30e-3p, hsa-miR-548f-3p, hsa-miR-542-3p, hsa-miR-126-3p, hsa-miR-1233-3p, hsa-miR-30b-3p, hsa-miR-1179, hsa-miR-1301-3p, hsa-miR-548x-3p, hsa-miR-641, hsa-miR-454-3p, hsa-miR-200a-3p, hsa-miR-138-2-3p, hsa-miR-9-3p, hsa-miR-195-3p, hsa-miR-1184,
hsa-miR-1323, hsa-miR-3167, hsa-miR-99b-3p, hsa-miR-541-3p, hsa-miR-212-3p, hsa-miR-107, hsa-miR-520d-3p, hsa-miR-15a-3p, hsa-miR-452-3p, hsa-miR-194-5p, hsa-miR-7-2-3p, hsa-miR-3133, hsa-miR-200b-3p, hsa-miR-548g-3p, hsa-miR-410-3p, hsa-miR-7-1-3p, hsa-miR-376a-5p, hsa-miR-576-3p, hsa-miR-208b-3p, hsa-miR-607, hsa-miR-1291, hsa-miR-518a-3p, hsa-miR-20b-3p, hsa-miR-4310, hsa-miR-1279,
hsa-miR-301a-3p, hsa-miR-6766-3p, hsa-miR-219a-2-3p, hsa-miR-549a-3p, hsa-miR-208a-3p, hsa-miR-3125, hsa-miR-132-3p
